NCI-H929
Homo sapiens, Harmonizome dataset Sanger Dependency Map Cancer Cell Line Proteomics

cell line derived from Plasma Cell Myeloma Metastasis (Cell Model Passports, SIDM01148)

Link: https://cellmodelpassports.sanger.ac.uk/passports/SIDM01148
Set type: cell line
Association: gene-cell line associations by differential expression of genes across cell lines
Measurement: protein expression by mass spectrometry

Higher abundance (99):
AHNAK2, ALDH16A1, ALDH9A1, AMPD1, ARHGAP4, ARHGEF12, ARHGEF2, ARSA, ASCC2, ASPA, CASP3, CBL, CD48, CDKN2C, CDV3, CHORDC1, CIRBP, CLPTM1L, COPE, COPG1, CORO7, DCAF8, DCPS, DEF6, DNAJB11,
DNAJC1, DOHH, EDEM3, ELL, ERP29, EVI2B, F5, GALM, GMPPB, GRK6, GYG1, HAGH, HDGF, HLA-E, HMBS, HOMER3, HYOU1, INPP4A, ITGB7, LANCL2, LIMD1, LIME1, LMAN1, LOC442389, MAD2L2,
MANF, MBD1, MCDR3, ME2, MEF2D, MINPP1, MTDH, MZB1, NES, NEU1, NGLY1, NHERF1, NIT1, NRAS, PACSIN1, PLEKHG4B, PM20D2, PMVK, PNRC1, POP7, PPP2R1B, PRKD2, PTPRF, RAD50, RAP1A,
RING1, RNF7, RP9, RPS6KB2, SDC1, SEMA4A, SHROOM3, SNX18, SPCS2, SPCS3, SUB1, TIPRL, TNFRSF17, TPD52, TRAPPC1, TXNDC5, UAP1, UBE2J1, UFC1, USO1, VAV1, VPS26B, XIAP, ZFAND6

Lower abundance (96):
ABCC1, ABCD3, ADNP, AGL, ALDH6A1, AMFR, ATP2B1, BUB1B, BZW2, CASK, CDCA3, CENPV, CGNL1, CKAP4, CTTN, CUX1, CYC1, DDX50, DEK, DHRS7, DYNLL1, EFTUD2, EHMT1, EHMT2, EP400,
EPN1, ERAL1, EYA3, F2, FAM20B, FASTKD5, FBLL1, FUT8, GOSR1, GSK3B, HACD3, HAUS7, HEATR3, HK1, HNRNPH3, IVD, KIDINS220, KIN, KPNA3, LAMTOR2, LIMS1, LOC100131795, LYPLAL1, MAST4, ME1,
MLF2, MOCS3, MPHOSPH8, MRPS6, NOL11, NOL4, NSRP1, NUP85, OSBPL8, PIK3R2, PIP4K2C, PRPF18, PTDSS2, RAB33B, RAC1, RALBP1, RBMXL1, RCL1, RNPS1, RTN4, S100A10, SCRIB, SCYL1, SDCBP, SF3B6,
SH3PXD2A, SLBP, SLC2A1, SLC39A6, SMU1, SNRNP200, SPINT1, SRSF9, STX6, SYNJ2BP, TTC17, TUSC2, VIS1, VKORC1L1, VMA22, WASF1, XRN2, YIPF6, ZMYM4, ZNF292, ZNF740
